NSUN5P2 (Homo sapiens): relations recorded in MSigDB transcription factor motif sets

NSUN5P2 has its expression controlled by AR; PITX2; ZEB1.